Organism: Mus musculus
Source: TFLink, small- and large-scale evidence (part 3 of 3)

Targets, continued:
Hepacam2 Serpinb1a Cdiptos Jaml Ccdc71 Ggcx Fancd2 Tmem119 Plau Gm4841 Slc16a13 Srgap3 1700028K03Rik Ehd1 Cenpb Rnf185 Pde3b Exosc8 Lancl2 Syndig1l Shld2 Hmmr Chuk Foxo3 Cav2
Smco4 Dennd3 Ezr Gm17349 Slfn1 Gm42878 Cdk10 Ncoa1 B4galt1 Erlin2 Cd160 Zfp871 Kiss1r Dnajc1 Vsir Polr2j Cox6b1 Inafm2 Tex2 Lhx2 Mis18bp1 Tk1 Ajuba Plekha3 Mrfap1
Hexim1 Haus1 Rasl11a Pcdhga5 Wdhd1 Aard Ninj1 Rab27a Cirsr Ipo4 Ccdc150 Wnt11 Tmem245 Zfp950 Spink4 Nhlrc1 F8 Vav1 Ciz1 Xrcc3 Psmb9 Sipa1 Bloc1s5 Kcnh6 Camk1d
Prickle1 Mrgbp Swap70 Zfp707 Slbp Lrrcc1 Tceanc Atf4 Capns1 Ldha Caprin1 Bri3 Niban1 Gon7 Syf2 Zbtb1 Itgb8 Nckipsd Sar1b Cacna2d2 Cd14 Borcs8 Eci1 Gm10643 Ccdc57
Ccdc73 Fastkd3 Synj1 Aire Rwdd3 Zfp36l2 Shb Scamp1 Med27 Trmt112 Igf2bp2 Pcyox1l Cyb5a Tal1 Ppfia4 Kctd17 Glyat Rabgap1 Arl8a Irf2bpl Ermn Pde4b Thap1 Nop53 Ccdc146
Ccl24 Scn2a Ccdc85b Cox7b Rbfox2 Polrmt 4930519G04Rik Poglut1 Herc1 Zfp606 Vps53 2510039O18Rik Uevld Guf1 Rbm20 Sp100 Ccdc9b Il1r2 Fam185a Ppp2cb Naxe Letmd1 Itln1 Pfdn2 Tmem201
Prkg2 Hdgf Blvrb Sema4b Nefh Egf Mcrip2 Clpb Enthd1 Babam1 Ccm2 Erlin1 Zfp959 Ddhd2 Sars1 Mndal Mapk8ip3 Chac2 Fcsk Ppp1r36dn Lage3 Capza1 Casp9 Maip1 Rab28
Ric8b Pias3 Xpnpep1 G0s2 Klhl17 Sharpin Cep95 Osr2 Ppp2r2a Ninj2 Acad12 Lrrc51 Cops2 Pcsk4 Atp8b3 Kif2c Pabir1 Crtc2 Ccnl1 Mbd2 Drap1 Zmym6 Ssc5d Vta1 Teddm2
Dhx35 Lrrc55 Nckap5l Dok7 Galnt6 Fgf1 Dync2i1 Nol12 Mfrp Smg8 Nupr1 Commd4 Dlat Nol4l Homez Wrn Psd4 Tmem170 Tnp2 Atad1 Pik3cd Rbbp8 Fbxw8 B3glct Moap1
Mphosph9 Pyurf Donson Rab29 Trub2 Snai3 Pcmtd1 Parp10 Tmem11 Zfp429 Ifnar1 Naf1 Otulin Leo1 Stum Zfp160 Tmem74b Pnck Sugp2 Ndufc1 Flywch2 Eef2k Acss1 Txndc9 Ago1
Mis18a Exoc2 Cdca2 Epn2 Nsmaf Armcx5 Mrpl21 Gcnt2 Ccdc191 Pepd Tesc Ncapg2 Gm5447 Pex26 Nrbf2 Pex5 Tram1 Zbtb14 Slc9a1 Nxph3 Tapbpl Invs Gtf2f1 Psmd3 Sema5b
Tube1 Slc50a1 Sec62 Itga6 Frg1 Prelid3b Drc4 Rps16 Map4k1 Phka1 Tbc1d30 Gimap5 Snip1 Psmc4 Zmiz1 Lsm2 Foxh1 Zfpm1 Rbm25 Cpt1a Hfm1 Myc Mob3c Fam133b Lcmt1
Nmral1 Zfp612 Srsf2 Ncf1 Mtpn Stt3a Fxyd4 Tnpo1 Dhx37 Nme5 Zbtb44 Scnn1b Larp7 Mtg1 Nle1 Map3k4 Atp6v1h Resp18 Gm16181 Gatm Exog Uqcc1 Rsph9 Bub1b Asf1b
Megf11 Sdf4 Hirip3 Pdha1 Fam219a Abhd8 Grik5 Brd10 Strn4 Samd10 Napb Fam171b Mipol1 G3bp1 Idh2 Tcaf2 Zfp276 Map3k9 Rpl35a Zcchc9 Serf2 Pml Sem1 Ppp2r5c Plec
Acot6 Fcrl6 Senp3 Depdc5 Slc18a1 Tubg2 Spata24 Knl1 Mgat2 Psmb8 Psmb10 Golgb1 Mtif3 Cxcl17 Golga3 Nfrkb Rffl Vps13d Klrb1c Clptm1 Snn Fam8a1 Pgk1 Ralgds Ephb1
Ccdc18 Ccdc13 Fam169b Macrod2 Crygn Pigq Appl2 Peak1 Sec31a Wdr11 Ralgapa1 Dpp7 F2rl3 Pi4k2a Tut1 Lrguk Mrps18a Ubqln2 Chkb Man2b2 Il17f Tgfb1i1 Trim31 Bcas3 Rgs18
Zfp658 Rdm1 Gata3un Snx33 Lhx9 Dot1l Ormdl1 Dnaaf5 Fbxw9 Iqank1 Lbh Otud3 Arfip2 Asb13 Or2b11 Fbxo11 Unc93b1 Mrpl54 Ctnnal1 Avpi1 Ccl25 Slc25a30 Tprg1l Ctse Ryk
Vps37a Ccsap Elp1 Serpine1 Bcl2a1b Lrrc74a Kcng1 Map3k15 Rfc4 Samd9l Afg1l D130043K22Rik Bltp3a Alg11 Ppan Gpam Katna1 Tgif1 Rab40c Man2c1 Gm27029 Aldoa Nudt6 Mob1b Zfp689
Limk1 Bccip Nop58 Plp2 Ubn1 Pak2 Tmbim4 Tmem222 Slc5a5 B230307C23Rik Usp15 Cdpf1 Senp1 Pcdhga7 Cblb Bop1 Ddx54 Fam124a Zswim8 Traf3ip3 Cfap119 Nutm1 Ppp1cb Rnf10 Coasy
Tex14 Plod3 Trp53inp1 Kdm4b Sel1l3 Cip2a Vav3 Nrf1 Zbtb5 Hapln1 Plagl2 Samd11 Ppp1r1b Ccdc43 Parvb Sting1 Dnmt3a Eif2b2 Sdr42e1 Sesn1 Ubap2l Tnfaip3 Gjc1 Ndufv3 Taf1a
Cysltr2 Sclt1 Adk Or12j3 Hdac5 Zfp40 Tmem44 Npw Nectin1 Arhgdib Syn3 Dmtf1 Sv2a Relt Hand1 Rnf145 Pou5f2 Ighv1-82 Vps72 Dusp16 Acvr1c Cd28 Gm20503 Ttc39d Mt1
Hps4 Ddx19a Nrn1 H2ac11 Dvl1 Rfx5 Foxd2 Tmem131 Polr1e Gm10797 Shroom3 Churc1 Zbtb11 Usp47 Fsip1 Phospho1 Trps1 Tmsb10 Top2a Prkx Spry1 Erp29 Ppp1r9a Glb1l S100a5
Ublcp1 Ctdnep1 Nxt2 Osbpl3 Aph1c Hoxc5 Pecr Fbxo21 Cd300lb Zfp846 Nucleolin Trim32 Sh3bp1 Fam204a Prim1 Hspa5 Tmsb15b1 Wnk4 Zfand4 Samd15 Diaph1 Zfp207 Heatr6 Nat9 Ptpn9
Ccdc106 Trmt10a Rnf39 Kif26a Edem2 Agbl3 Usp6nl Chrnd Nob1 Rplp0 Acat2 Slc7a5 Hmx3 Arid1a Zfp444 Slc4a7 Cryzl2 Lats1 Ppif Ssr2 Lrp10 Chp2 Hypk Map1lc3b Atp5me
Kif22 Mrpl36 Svop Slc25a3 Hdac4 Bcl7c Odc1 Npas2 Txnip Rhoc Brsk1 Caskin2 Msl3 Zfp263 Pgbd1 Crcp Csrnp2 9930022D16Rik Surf2 Adamts4 Prkar1b Ebf1 Limd2 Inhca Pbld2
Ifitm1 Mrpl22 Rragc Phldb1 Mrpl33 Mybl2 Tdp1 Dnal1 Cct8 Pde4c Ppm1d Nphp3 Lemd3 Hif1an 1700069L16Rik Rxylt1 Zfp637 Smim33 Ppp2r3d Plch1 Nfyb Gimap1 Pkn2 Kmt5a Ascc1
P3h4 Mknk1 Megf9 Irf3 Ift25 Sanbr Ppp1r16b Rnf128 Ficd Zeb2 C1rb Xbp1 Cimap3 Ube2o Pigg Ctbp2 Clns1a Myrf Nudt14 Gemin4 Sigmar1 Vangl1 Man2a1 Uba52 Gmfb
Rftn1 Fstl3 Pofut2 Smc2 Atp7a Atp1b3 Ercc4 Gfi1b Gas2l3 Amdhd1 Msmo1 Uck1 Aurka Rnase4 Slc1a4 Clptm1l Tnfrsf4 Micu3 Aatf Ric8a Cfl1 Zfp566 Chmp2b Tbc1d25 Tab2
Rasgrp4 Golga1 Rasal1 Rps28 Taf9b Myl6 Tradd Fga Cbr1 Ccdc42 Smc5 Pwwp2a Ripk1 Gmpr2 Uimc1 Meiob Arl15 Atad2 Poldip3 Rbm47 Mtmr12 Ncald Tanc2 Slc12a8 Zfp729b
Atxn10 Ptgr2 Tyw1 Ddx31 Fanci Apobr Arl6ip5 Stk39 Zfp639 Emid1 Srsf9 Naa16 Pgap3 Bach2 Med13l Sympk Srrm3 H2-D1 Card10 Clcnka Ankrd63 Tmpo Ptbp2 Galnt4 Tmem260
Nudt18 Pik3ap1 Fam32a Dnpep Efhb Tfr2 Lmf1 Pdia3 Atxn3 Rell2 Mtif2 Pip4p1 Ino80 Otub2 Mlh1 Sacm1l Naa20 Hoxd4 Ap3m2 Krtap12-21 Msh5 Mars1 Tmem200b Impa2 Srp19
Gm20721 Ccdc87 Rhobtb1 Zyg11a Ogg1 Chic2 Crim1 Sgpp1 Ufsp1 Gzmk Matr3 Got1 Macir Btbd16 9130230L23Rik Tm7sf2 Slc72a1 Wdfy1 Nup155 Prkab1 Entpd5 Rnd1 Ndufaf5 Dusp7 Aloxe3
Taf13 Crtc1 Mrpl30 Lpar3 Jpt1 Psmf1 Lgalsl Gabpb1 Pllp Sil1 Hrh3 Dhcr7 Rpl21 Atg16l2 Ppip5k1 Rnf123 Slc38a8 Hnrnpa0 Itih5 Lrba Hcfc1 Dctn1 Nudt16 Usb1 Abcf3
Arl6 Wsb1 Klhl25 Or9s13 Aamp Tex22 Taldo1 Tmem214 Katnip Galnt10 Rfxap Dpep2 Tecr Fbxo6 Neu1 Tmem192 Krit1 Ckap2 Prnp Patz1 Hdac1 Aldoc Ydjc Cnot11 Scamp2
Mrm3 Rfx8 Fam13b Nelfa Usp16 Gatb Slpi Coa3 Pxmp2 Ctnnd1 Kansl1 Cfap36 Ifngr1 Fgfr1 Tnfrsf13c Csnk1d Cfl2 Ccdc71l Ubl4a Aip Prpf18 Copb2 Sirt6 Ppp1ca Secisbp2
Ighv3-6 Ndufs3 Rps6kc1 Ubash3b Inava Tbc1d7 Sema6a Enpep Xab2 Fcho1 Lrsam1 Gm5111 Herc6 Pla2g2c Mst1 Srp72 Acy1 Olr1 Alg10 Plscr2 Bbx Cyfip2 Rgs10 Gm527 Rpp38
Mettl6 Dnajb12 Ccr8 Mrpl35 E2f5 Mrtfb Sox13 Bacc1 Lgi3 Ints14 Rassf5 Hspa4 Pclaf Cd74 Mcm3 Trappc3 Aldh2 Supt3 G6pdx Mrpl53 Soat1 Jrkl Men1 Dcaf12 H2-T10
Nudt4 Nudt2 Fndc11 Csgalnact1 Banp Tecpr2 Dynlt3 Chil4 Glt8d1 Traj48 Exo1 Celf1 Dnajc2 Mns1 Tnfsf8 Bloc1s4 Amn1 Gnat1 Plaat3 Zdhhc23 Phf21a Egln2 Hnrnph2 Zfp251 Lipt1
Eef1a1 Sertad1 Hmcn1 Pard6b Acp6 Npr1 Stpg1 Havcr2 P4ha2 Drg2 Zfp24 Ifrd1 Mapkbp1 Ei24 Fdx2 Cdc34 Phax Zfp316 Rnft2 Spata18 Afdn Ubc Rock2 Tpcn2 Ar
Ifit2 Zbtb35 Pfkfb3 Pigh Zcchc7 Extl1 Prdx4 Tars1 Cmc4 Arl5a Zfp266 Atxn7l2 2700049A03Rik Letm2 Ccdc28a Trit1 Ccr5 Lpar2 Eif4g3 Dynlt1 Tmem132b Pianp Ints13 Rbmxl1 Cyp2r1
Cebpzos Hspg2 Tbcel Nrip1 Gm5464 Tmem82 Sapcd2 Mtdh Naa30 Syap1 Disp2 Prkar1a Msh3 Nudt16l1 Atf7 Adamtsl5 Mapk3 Pdia4 1700001O22Rik Trgc1 Lyset Stard9 Wdr91 Slc35a1 Brd7
Ccdc62 Mier3 Ccdc138 Gna12 Gxylt1 Adam11 Zkscan8 Fam228b Jak2 Unc50 Paxx Eif2b1 Tle2 Spart 6430550D23Rik Fkbp10 Ccdc33 Slc4a1ap Ccdc167 F2r Anxa6 Pigyl Stap1 Hjurp Fosl1
Plgrkt Usp1 Hsp90aa1 Ipo5 Nr1h3 Ccbe1 Pgbd5 Ppp2r5b Il2rg Eif5a Cytip Fuom Fscn1 Gm6034 Chchd2l2 Erap1 Tjap1 Tet2 Aars2 Clcn7 Ttbk2 Cbll1 Tmem138 Gpalpp1 Lamp1
Sord Naxd Abhd17a Myl12a Arf4 Dnmt3b Cct4 9030612E09Rik Gm20458 Mrs2 Paxbp1 Harbi1 Pik3ip1 Phlda1 Ndufaf1 Dnajc19 Pcdh7 Atp5pb Xrn1 Cep19 Oxct1 Htra4 Phf19 Yipf3 Plcb4
Ska1 Inka1 Rfesd Vamp5 Lamtor1 Gclc Wdcp Rbm17 Bcam Rnf215 Avil Tsnax Katnal2 Retn Cmtm6 Smap2 Ct55 Vps37b Mapkapk3 Rab4a Hnrnpu Ppp2r2d Trim23 Plekha2 Rabif
Creb1 Xpc Cdc37 Pcdh1 Ndufa3 Pou6f1 Shcbp1l Coro2b Fbxo3 Pja2 Vps50 Zfp940 Rpl27a Plpp1 Stard5 Slc39a10 Large2 Luc7l2 Nae1 Rusc2 Jup Trim45 Ssr4 Tes Mapk1
Kcnn4 Zc3h15 Poglut2 Prkaa1 Iqcf1 Wwp1 Tstd3 Btbd9 Nelfcd Nuak2 Cep70 Uchl5 Mmp11 Trbj1-1 Tnpo3 Engase Slc15a4 Def6 Dhx33 Ttc3 Cdkal1 Mcts1 Tmem25 Myo6 Tor1a
Ap4b1 Dnajb6 Tgfbr1 Zfp280b Foxj1 Gata3os Psme4 Tsnaxip1 Kcnab2 Mdm2 Cdkn2c Mylpf Qsox1 Srrt Cntn2 Pde4dip Mindy3 Apip Abcc5 Coro2a Gcn1 Ppp1r11 Hpca Fscn3 Slc12a5
Aplnr Osbp Tspo Dock6 B3galt5 Dlx1 Cass4 Bbip1 Mctp1 Hs3st3b1 Slc35b1 Mdh2 Rbm15 Hdhd2 Cebpd Prpf6 Sec23a Natd1 Lsm6 Eif4a3 Pnn Pi4ka Usp18 Nt5dc3 Asl
Rbm10 Gpr183 Hbegf Khdrbs1 Myl12b Mtm1 Ddc Ppp3r1 Hdc Tank Mfsd1 Metap1 Eeig2 Atp11c Myorg Zfp467 Epo Zfp143 Nccrp1 Phospho2 Itgbl1 Mageb3 Cd2bp2 Zfp948 Pomgnt1
Dcun1d2 Hnrnpl Apbb3 Tas1r1 Mlkl Dmkn Camk2g Emc10 Ccnc Ggt1 Zfp850 Gm27021 Atp7b Isl2 Wrnip1 Zfp975 Ppp1r2 Mims2 Polr3k Eif1b Zc3h18 Dph7 Tnfsf13 Cct6b Ifna4
Acp2 Nbdy Gabarapl1 Gm10392 Zdhhc21 Cdk7 Naa15 Ash1l Eprs1 Clk4 Itga8 Sptbn4 Pbx2 Ccser2 Sdccag8 Gon4l Ankrd16 Leng9 Srbd1 Sel1l Ank3 Sptbn1 Gna14 Dnajb1 Abi1
Sytl4 Aars1 H4c1 Gnao1 Slc16a5 Niban3 Slc5a6 Slc52a2 Gpr155 Rpl37 Zfp788 Elf1 Fv1 Nsmf Paics Eme1 Ckb Mtpap Ndc80 Usp31 Slc17a8 Eif2ak3 Pygl Alg3 Ogfod3
Nup50 Chmp3 Impa1 Nhlrc3 Trp53bp2 2310057M21Rik Mtg2 Cox19 Rita1 Terf2 Duox2 Phf7 Polh Ikzf4 Stradb Ctdspl Or2a52 Gramd1b Castor2 Fez2 Tmem154 Cox7a1 Erg28 Syp Nfix
Cacul1 R3hdm1 Lyrm7 Arel1 Tbccd1 Qdpr Ndrg1 Tent5c Ccs Chst11 Slc33a1 Bcl2l2 Sart3 Ybx3 Gm10778 Zbed4 Cacnb4 Stk11ip Larp1 Utp4 Slc9a8 Chchd6 Clta Rhoa Serpinb9
Kcnq5 Isg15 Ppm1l Txnl4b Lyar Kcna3 BC035044 Obi1 Timm22 Ankrd6 Kansl1l Zcchc17 Tent4b Eif1a Setd3 Oard1 Rnf41 Prpf39 4930550C14Rik Med7 Usp12 Snx2 Tmem106b Ece1 Gfap
Ccno Rybp Mipep Mtfr1l Rspry1 Itga4 Ubap1 Elob Ifit1bl1 Fam241b Setx Ifi27 Actl6a Gmppa Trappc13 Zpbp Atp5f1d Nr2c1 Cacna1g Abhd17b Zfp764 Phip Ankrd40 Arsb Syvn1
Lrrc72 Ddx23 Rab27b Spem2 Slc5a3 Cd93 Cth 2310033P09Rik Poli Dph6 Atp1a1 Esco1 Cdc42ep1 Trmt10b Castor1 Dnah1 Drd1 Zfp819 Mtmr2 Psmd10 Polr3f Ctsd Fyttd1 Ccdc51 Gm10722
Uggt2 Dcaf6 Ntaq1 Cstad Mlxip Il18r1 Hgsnat Nudcd3 Mmachc Camkmt Gsg1 Gpsm2 Slc9a5 Epb41l4b Gm16253 Zfp787 Tti1 Efnb1 Zmynd10 Fcgr4 Lamc2 Rnf135 Hace1 Ccdc78 Aimp1
Kazald1 Odf2l Osbpl1a Kcnj10 Sall2 Was Cd226 Rcn1 H1f8 Slco5a1 Sdhb Vegfb Yap1 S100a6 Tdrd9 Ttbk1 Tesk1 Tsr1 Ube2g2 Trbj2-2 Ppp1r3e Cyb561d1 Actr5 Prr12 Zfp260
Tmem86b Tmem144 Adamts3 Zfp322a Abcb6 Zfp622 Bola2 Gm26620 Adgrg6 Qrfp Mbnl2 Trim69 Ywhaq Hnrnpf Entrep3 Rps7 Zfp619 9830107B12Rik Caly Ino80d Gadd45b Oma1 Urb1 Tox Zfp358
Hsf1 Bin2 Dusp18 Anxa2 Mtch1 Gldc Carhsp1 Nudt19 Gm10718 Net1 Rrp8 Nrarp Slx1b Pdlim2 Ccdc179 Ascc2 Pou2f1 Hyal3 Grhpr Gtpbp3 Lrrk1 Dnah17 Crebl2 Sorcs1 N4bp2l1
Tulp3 Gse1 Slc25a11 Uhmk1 Zfp219 Itgb2 Cep164 Plcg1 Fasl Cripto Ap4m1 Ezh2 Zdhhc2 Disp1 Med30 Wipf1 Spef1 Mtnd4l Ppil2 Ptk7 Larp4b Txndc11 Ccar1 Zfp408 Gtf2h3
Pcdhga11 Bcs1l Cmpk2 Khdc4 Nadk Fxn Sephs1 Iws1 Tmem135 Brd1 Reep2 Hsbp1 Tbl1x Rasd1 Smim12 Gm10964 Coq9 Cmah Cox4i1 Sos1 Gorasp1 H2ac21 Zfp282 Mtrr Tet1
Kyat3 Gtpbp2 Gm10717 Rbms1 B2m Ankrd42 Metap1d Btf3l4 Tmbim1 Il22b H2bc12 Rab23 Sacs Pitrm1 Rchy1 Rabepk Cdca8 Adnp2 Chrne Ptgdr2 Lamtor3 Rpgrip1 Tuba4a Bicd2 Inppl1
Mtco2 Zfp719 Ccdc32 Ankmy2 Nfatc3 Maneal Or6b13 Mkrn2 Lgals3bp Klf3 Zfp64 Ndufs1 D930020B18Rik Hmgb2 Marchf8 Akap3 Xtbd1 Zfp354c Lztr1 Tbl1xr1 Zdhhc12 Slc66a3 Mrps30 Cnksr3 Micos10
Mrpl12 Taf4 Arpc4 Trip12 Erbb2 B4galnt3 Rab7 Crybg1 Efl1 Traj39 Paf1 Ssc4d Tmem41a Ddx52 Akr1c13 St6galnac4 Hdac10 Tsga10 Sptlc2 Slc27a4 Canx Atp6v1g1 Grid2ip Gm6658 Mrps10
Dbr1 Wdr45 Hsdl2 Gna11 Dusp12 Ndufa6 Strada Pde11a Cep63 Sfpq Alms1 Tnfrsf12a Ddx51 Prxl2a Dzip1 Mboat1 Hnrnpa1 Chchd1 Plaa Mrps2 Camk2n2 Arid3c Itch Fto Amot
Ap2s1 Tpm1 Olfml3 Pik3c3 Arhgap31 Tpp2 Ighv1-54 Rrp12 Etf1 Asah1 Dock5 Mtx3 Pskh1 Phf23 Inip Synj2 Gga3 Actb Mrpl16 Pcnp Rac3 Stard3nl H2ac13 Srsf1 Kat7
Cse1l Dpp8 Lgals2 Copb1 Kifc3 Cep85l Il12rb2 Tardbp Lamb2 Crtam Fgf11 Eloc Serpini1 Klk9 Slc6a21 Mroh7 Mlx Sdhaf3 Med24 Rasal2 Gm17324 Cyp2u1 Kit Tmem266 Gdf11
Hint2 Dnajc14 Dnajc15 Ankrd52 Gpatch4 Polr2e Zfp367 Gimap9 Xntrpc Tle1 Pnpla7 Sri Glt6d2 Ppie Dgka Rsrc1 Duoxa1 Ncapg Fgfrl1 Lats2 Fscn2 Tedc1 Tex10 Cspp1 Fam89b
Trmt44 Spata6l Il1rl2 Hgfac Gas2 Dazap1 Adamts17 Klhdc10 Mutyh Lrrc73 Ppp4r3a Map3k7 6430548M08Rik Ikzf3 Zfp189 Sun2 Rab39a Trmt6 Zfp74 Fbxo44 Cited4 Arhgap26 Atp11b Adprm H2ac25
Ipo7 Tomm70a Prelid1 Csnk2b Fank1 Rcl1 Wdr93 Cep57l1 Akna Fanca Prom2 Ehd4 Smarce1 Cfap61 Slc20a2 Bscl2 Tti2 Sik2 Fh1 Sorcs2 Hhipl1 Dph5 Cert1 G2e3 Zfp213
Cd22 Ttc7 Ptpn6 Rps14 Plcl2 Mrps5 Pstpip1 Trafd1 Fcer1g Elovl2 Mios Tango2 Ppm1a Fam199x Ccdc63 Nrep Klhl35 Idua Virma Bard1 Pef1 Coa8 Bloc1s3 Vopp1 Fbxo5
Or5a3 Nop10 Mpp4 Acaa2 H2bc21 Psme2 Cox14 Eefsec Ifitm10 Tamm41 Spint1 Syt5 Reps2 Atg9a Cdhr4 Klf16 Atp13a1 Foxn2 Zgrf1 Cfap410 Tacc3 Bpnt2 Tapbp Glcci1 Sh2d3c
Exoc4 Pdzd4 Pigu Mrpl18 Adamts6 Rgs19 Nop56 Plekhh3 Mafb Traip Cog3 Kcnq3 Krtdap Iscu Ttl Rrp1 Hcls1 Sh3bp2 Klhl6 Ss18 Plch2 Abcb10 Rps6kb1 Dhrs7 Vasp
Rubcnl Slc22a5 Pag1 Dnai4 Kmt2d Dlg3 Phtf1 Mmd Etv1 Qtrt2 Tma7 Comtd1 Pcbd2 Actr1a Dgcr8 Tulp4 Nfic Slc35a3 Mmp10 Fastkd5 Mtcp1 Gsto2 Tmem115 Galnt2 Prss46
Spmap2l Rap1b Bag1 Pggt1b Ttll7 Sco1 Hnrnpa2b1 Recql4 Arhgap11a Ppp1r12b Palld Hnrnpa3 Fads1 Best1 Acsf2 Exoc7 Nucb1 Lactb Zfp598 Tsc2 Mgst2 Cdt1 Atg4c Nbas Slc7a6
Ass1 Tacc1 Ccdc69 Gm10549 Fndc10 Igsf9b B3gnt9 Rnf6 Tle3 Sp9 Klk8 Ralgps2 Gng5 E2f1 Ppp2r5e Pgap1 Aoc1l3 2410137M14Rik Rdh10 Mdm4 Aktip Atp5f1a S100pbp Slc37a3 Usp22
Dnaaf10 Bcdin3d Gmppb Meig1 Krt23 Tmem14a Krtap10-4 Mrpl48 Slc6a12 Mlf2 Gm14322 Cotl1 Dhx32 Rpl6 Neil2 Rflnb Zfp667 Scml4 Map9 B4galt4 Bod1l Atp2b4 Ca11 Ppp1r12a Tab1
Zp1 Ggt5 Pde9a Utp25 Dnaja1 4930503L19Rik 2310009B15Rik Smim3 Slc25a19 Irak1 Trnp1 Cd151 Vmp1 Tmem184b Mettl21a Ddx6 Tph1 Rexo1 R3hcc1l A230052G05Rik Ccdc90b Smu1 Trip13 Foxj2 Kmt5c
Gm20538 Jpt2 Urgcp Limd1 Dync2li1 Med26 Dcun1d3 Spryd3 Tmub1 Ift20 Rexo4 Mtnap1 U2af1 Gm9903 Tex26 Paqr9 Nptxr Kcnk15 Trim71 Erh Cops9 Arhgef1 Plekha1 Dpy19l3 Rreb1
Zfp579 Slc22a21 Polq Il21r Uchl3 Rnf146 Uqcrh Psg16 Ffar4 Elp4 Scaf4 Rapgef1 Ccdc22 Rpusd1 Med16 Med31 Ugt1a6a Rap1gap Spag1 Pkmyt1 Sap30 Trmo Nfkbie Emb Ramacl
Panx1 Isoc2b Mastl Hivep2 Pold4 Rnpep Prrc2a Prag1 Zfp281 Cep55 Ctbp1 Hycc2 Sh3rf1 Krr1 Epsti1 Rrp7a Tac4 Sbf1 Tpbg Bmp3 Tnfsf4 Map3k14 Ankrd26 Smarca4 Pacc1
Pafah1b1 Spef2 Rigi Bach1 Hpf1 Ak8 Zscan12 Pfpl Ift81 Fam229b Gm14137 Sh3bgrl3 Oasl1 Lrrc8c Arhgef12 Hcfc1r1 Arl1 Ptgfrn Magi1 Hes6 Sfxn5 B9d2 Dlx6 Tnpo2 Adat3
Washc1 Atp23 Manf Taf1 Unc5b Alg13 Ninl Erc1 Aar2 Bag6 Isoc2a Cgas Apobec2 Txndc15 Arhgef19 1700010I14Rik Csnk1e Runx2 Zc3h3 Slc28a2 Slc35e4 Zfp866 Gtf3c2 Cd47 Lax1
Kremen2 Ctnnbl1 Trbv31 Aldh3a1 Rere Fam43a Nipal1 Rabggtb Bdh2 Pes1 Zfp512 Uqcc6 Cyrib Tmem216 Gm10961 Mterf3 Tubg1 Dnajc21 Alkbh4 Rhbdd1 Arnt Rpf1 Mtbp Fhip2b Phf1
Mllt10 Rhbdf2 Sez6l2 Ctdsp2 Atp5po Ifitm3 Slc19a2 Nrg4 Pex10 Dbil5 Abhd12 Ero1b Rragb Csnk1a1 Trbv23 Uba2 Wdr43 Ptgr3 Srm Gramd1a Pomt1 Lpar5 Znhit6 Rufy3 Btc
Zbtb38 Npepps Rtp3 Sirt3 Cdyl2 Lzts2 Cnot4 Sirt2 Chfr Cmpk1 Ppp1r14a Scpep1 Sort1 Zswim4 Plac8 Mtfmt Ripor1 Lpin1 Ube2l6 Sirt7 Pla2g7 Man2b1 Angptl2 Ier5 Rplp2
Mylip Ccdc148 Ppm1j Atp6v0a1 Chchd5 Senp8 Uqcrfs1 Zfp710 Usf1 Atg4d Rgs9 Tpk1 Pkn1 Sat1 Suv39h1 Grhl2 Ptpn7 Dad1 Lmnb1 Irag2 Spmip2 Areg Dnajc7 Copg1 Capn13
Tgds Dtymk Espn Rps27a Xpot Ift70b Nup58 Tbc1d32 Atr Bckdha Sf3b4 4933430I17Rik Atp2a3 Nf2 Krcc1 Coa7 Nxn Vrk2 Bcap29 Fbxl18 Ankrd28 Arf6 Cdca7 Romo1 Rpl7l1
Napepld Rpl11 Muc1 Klf13 Fbxo10 Noc2l Dusp1 Hmgxb4 Pate2 Kif2a Gm20489 Ccdc88b Alas1 Haus4 Tmem39b Prim2 Sbno2 Ddx3x Rbm38 Pih1d1 Cwc22 Azi2 Ccn4 Mast1 Spats1
Notch1 Kdm6b Cd82 Ears2 Chsy1 St6gal1 Hdac8 Greb1l Tiam1 Alkbh3 Slx4ip Garem1 Ddx24 Pde6d Mtfp1 Tiam2 Tnnt3 Pgpep1 Kifbp Magoh Wiz Oscar Mfsd12 Glrx Hic1
Jade1 Epb41 Zfp397 Nr4a3 Rwdd2b Cit Arhgap45 Ankrd50 Tmem230 Ccne2 Gpank1 Ncf4 Npff Myl4 Glb1 Tfe3 Ttc4 Nkg7 Pik3r6 Nin Esyt1 Gm4553 Xndc1 Asb6 Yars2
Zc3hav1l Ripk4 Dnajc13 Hoxc10 Tpx2 Hars2 Sh2d5 Mapk8 Snx15 Chd3 Usp53 Pfkfb4 Pkd1 Elp2 Fsd1l Zfp786 Bltp1 Usp4 Ncln Mtss1 Rtp4 Pcid2 Zmym5 Egln3 Adamts10
Yy2 Eif3k Tmem35a Acsl1 Abhd15 Irf2bp1 Zmpste24 Uba5 Cdk5rap3 Fbxo38 Hadhb Pradc1 Rc3h1 Rpl38 Snx3 Sox12 Psmd5 Tmem200a Tfb2m Tgm2 Ubl7 Vps33a Ccnd2 Zfp703 Chek2
Tlcd2 Ctbs Scarb2 Ptges3 Galm Gm21974 Tent5d Cibar2 Trim7 Gpn2 Gm7008 Gm10715 Oacyl Siral2 Rps27 Nme2 Ciart Osbpl11 Ube2w Rpp30 Bms1 Orai2 Cdk8 Fam117b Hyls1
Cln5 Ttc23 Nap1l1 Ppp1r10 Taf1b Gins2 Tmem14c Ubxn4 Trbv5 Rpsa Tle4 Rpa1 Ndufa7 Atrip Nop2 Ppp1r21 Fdps Arhgap4 Smad1 Cwc27 Ccdc122 Tmed3 Mta3 Slc39a1 Yeats4
Dnajc17 Sugp1 Smurf2 Foxa1 Icam5 Cd274 Klf4 Akt1s1 Shank3 Bcas2 Arid2 Mbtps2 Usf3 Adcy7 Rfwd3 Map2k5 Hps3 Tmtc1 Slc35b3 Gbp7 Sh2b2 Noc3l Parp8 F3 Ryr1
Ist1 Vps9d1 Rab8b Mkln1 Pif1 Pop1 Themis Nop16 Elf3 Mafg Cdk5 Zkscan14 Erfe Catip Atpaf1 Map2k2 Anks3 S100a3 Gem Tmem126a Oas1b Pitpnm1 Eif4g1 Htatsf1 Slc39a9
Mrpl32 Cabin1 Mapk11 Plekhg5 Tbl2 Rpf2 Plk1 Crlf1 Etfrf1 Timm10 Cpd Ncdn Eps8l1 Cyp4f16 Hoxa3 Rnf103 Zfp7 Nol7 Klhl12 Pak1ip1 Apln Commd8 Angel1 Pigm Ap1s1
Prr5 Gbp8 Tlcd3b Dynlt4 Mterf4 Vps33b Sdk2 Rsad2 Rgl2 Cog8 Fdx1 Zfp280d Smyd5 Ccl3 Slc75a1 Spata6 Phrf1 Fbxo17 Vax2 Zc3h6 Rela Pramel12 Yipf2 Kctd15 Krt14
Gprc5a Sbf2 Timm23 Tmem141 Zfp286 Eef1akmt2 9630041A04Rik Slc25a51 Mllt11 Trim59 Kremen1 Tmem259 G430095P16Rik Npm1 Zfp617 Mapkapk2 Slc25a33 Ca8 Nrtn Gm5134 Capn10 Lsm4 Uqcr10 Tpm4 Tmem18
Sack1f Polr3c Cmc2 Mospd3 Lpcat4 Taf5l Polr1c Wdr19 Nom1 Calr Amfr Ndufab1 Fbxo24 Evx1 Cdc42se1 Cpap Blvra Cox18 Parp3 Sarm1 Septin5 Ccl22 Prkar2b Akap7 Rhot1
Tmem120b Rcor3 Cd59a Gcnt1 Gemin5 Srms Qtrt1 Madcam1 Adh5 Gm5475 Chordc1 Tbc1d4 Lnpep Cnnm3 Slc2a1 Nubp2 Yif1a Pfkl Zfp821 Rpl34 Lrig2 Klra1 Islr Tbxa2r Fubp3
Ddx43 Bbs12 Lin28a Hoxa2 Primpol Pi4kb Gm10642 Atp6v1g2 Dus4l Wdr1 Stx7 Zc3h4 Ipmk Clhc1 Eif4e Vps26b Tk2 Ldhb Pex14 Saraf Psap Scrn3 Csnk2a2 Map2k1 Ak6
Rmnd1 Tmed8 Mid1ip1 Eftud2 Spcs2 Svopl Mtmr9 Mcat Prkcq Dennd1a Rpe Cacnb2 Bcl6 Ankrd22 Xpo4 Nudt3 Upp2 Psmg3 Cldn12 Haus2 Plekhf1 Dach2 Ppp1r13l Rest Fstl1
Ubl3 Crtc3 Hat1 Exoc3l Nacc2 Proser1 Rfc1 Rps19bp1 Pask Bmi1 Zbtb41 Iqgap3 Nt5c1a Commd1b Echdc1 Ndufb5 Pip4p2 Esd Ctnnbip1 Rprd1a Trappc14 Pura Mrps12 Repin1 Sbds
Immp1l St7l Psme1 Tmem175 Stx12 Slamf7 Adamts1 Chtop Hnrnpr Utp20 Nxnl2 Iqgap2 Gpr176 Slc25a14 Klra5 Cd86 Isca2 Gtf2b Perp Hspb9 Nova1 Scoc Lrrc1 Nfkb1 Iah1
Exoc6b Aspm Atp5mc1 Rabgap1l Sh3bgrl2 Cd81 Ddias Wnt10b Zfp580 Prrg2 Trbv12-2 Gm20532 Cdk5r2 Gbp4 Rp9 Arhgap9 Srp14 Acad8 Gm12258 Ccdc102a Pagr1b Col17a1 Lysmd1 Cystm1 Afg3l1
Capn5 Mgrn1 Ppargc1b Ahctf1 Bet1 Anxa11 Casc3 Cimap2 Slc23a4 Qtgal Abhd4 Maff Tia1 Vgf Wnk1 Thap3 Trim44 Pced1a Etv5 4933424G06Rik Cdk5rap2 Tra2b Dmwd Slc35f6 Gm11168
Rgs16 Zfp800 Stk4 Nars1 Zfp688 Orc6 Nmnat3 Mrpl3 Rad9a Rbmx2 Rab43 Exoc6 Serpina3i Atp12a Bckdk Pola1 Gm9837 Axin1 M6pr Arsg Bend5 Epb41l2 Uqcc4 Tgs1 Lsmem1
Fabp5 Ctla2a Zfp773 Piezo1 H2ac4 Nlrp1b Asb2 Eeig1 Lhx3 Kdelr3 Hps5 Dnm3 Tiparp Stard6 Gak Nup93 Rassf1 Ppp2ca Kank2 Il6ra Trav13n-4 Sox4 Nr1d1 Efna3 Nub1
Tmem242 Btnl10 Scaf8 Pnp Rras2 Fam234a Cnnm4 Tmie Itpkb Igsf9 Adprs Dis3l Lurap1 Adck2 Coq5 Psme3 Sbk2 Ddit3 Tapt1 Arhgef4 Cln3 Hsd17b10 Srf Eif3j1 Zfp1007
Tysnd1 Bnip2 Slco4a1 Adamtsl2 Ube2f Fntb Nopchap1 Anapc2 Cdkl5 Mrpl27 Plekha8 Myo5a Tfdp1 Spag9 Eif1ad Thoc1 Rps23 Ogfod1 Jkamp Prkn Rragd Fbxo30 Rad50 Caprin2 Cds2
Ifit1bl2 Mpv17l2 Skap2 Iqgap1 Ccnd3 Nt5dc1 Gins4 Mybphl Prr5l Zdhhc18 Slc10a3 Rnh1 Them5 Eif3m Rab11fip4 Prr14l Dhx16 H2-Q7 Tcp11 Adpgk Rps6 Mamstr Serac1 Dph2 Abca4
Kctd18 Rora Ndufs8 Acaa1a Osbp2 Adgre5 Sla Pabpc1 Bbs7 Bclaf1 Rgs9bp Dvl2 Efr3b Daam1 Ogdhl Parp11 Zfp770 Tagln2 Rab21 Kctd9 Thada Ubox5 Plxna1 Ube4a Xylt2
Tdrd3 Tmprss3 Slc23a2 Gbe1 Optn Hgs Snupn Nsun6 G6pc3 Npdc1 Srsf10 Nkrf Pycr1 Spata2l Grin1 Actr10 Nup210 Gm11541 Fnip1 Zfp563 Zbtb8os Pfn2 Hmga1 Acvr2b Palm
Commd9 Tubb2b Eaf2 Grcc10 Srsf11 Mrps24 Mx1 Anapc1 Mdh1b Sik1 Arhgap21 Limk2 Lin52 Col27a1 Gprasp1 Enah Pola2 Fancm Utp3 Rpl13a Stk26 Fbxl19 Me1 Ufd1 Proser3
Wbp11 Mfap5 Rps11 Zfp106 Atp5if1 Zpbp2 Rab36 Srfbp1 Ndufaf2 Cc2d1b Hpcal1 Niban2 Cd200 Mcemp1 Slc7a8 Abhd18 Rcor1 Ndc1 Trbv13-1 R3hdm2 Ufsp2 Nktr Gls Acat1 Gpcpd1
Rag1 Snx22 Aptx Taf5 Zfp623 Lrp1 Cdc42bpa Cptp Ngf Armc10 Stat5b A630095N17Rik Fbxo25 Etl4 Lpp Camk4 Nabp1 Tmem160 Bud31 Pms2 Dock2 Erbb3 Slc35b2 Stag3 Akain1
Fbxo7 Mettl13 Slc66a1 Vldlr Qki Slc38a2 Cdc14a Slc35e2 Cpne1 Rint1 Erbin Tuba1b Gamt Pttg1 Ercc3 Dus1l B3gnt2 Cebpb Nanos1 App Hspa4l Irf8 Actr2 Gm42688 Bbc3
Hmgb3 Glt1d1 Vapb Smim15 Chst14 Mettl28 Rrm2b Parp4 Ndrg3 Siah2 Gpc2 Cmtm8 Mier1 Mettl22 Inpp1 Ssh3 Mtf1 Mau2 Gspt1 Sik3 Pierce2 Sae1 Apoo Idnk Tent5b
Tnnc2 Tecpr1 Slc37a4 Sqstm1 Atg16l1 Nmt1 Sesn3 Ptch1 Abra Cnot1 Ogt Ak5 Morc2a Rps15 Bace2 Cyth2 Luc7l Ell3 Rab37 Tmem87b Snx14 Erlec1 Mtf2 Rps15a Kiaa1522
Camk2d Gnl1 Zfyve26 Gm9978 Dmac2 Hibadh Unc119 Frat2 Slamf8 Rnf130 Wipf3 Ralgapb Cenpk Dtx4 Arf3 Clock Cuedc2 Btbd6 Myl7 Raph1 Stxbp5 Thpo Smim13 Liph Vps37d
Lig4 Hormad2 Rcan3 Fhdc1 Dap Sh3bp5l Stx8 Gpi1 Pus10 Plxdc1 Tssc4 Nploc4 Ttc21b Dbp Ctso Kdg4 Rwdd1 Qpctl Slc25a15 Aldh1l2 Csgalnact2 Klhl24 Acbd6 Slc45a4 Setd2
Gsk3a Fkbp5 Galk2 Ints10 Med13 Scnm1 Amer2 Prss32 Bnip1 Myef2 Zdhhc20 Sec11a Zfp593os Galk1 Msn Nab2 4933428G20Rik Slc9a4 Wnt5b Pgf Hes1 S1pr1 Use1 Rfx7 Pink1
Rmdn1 Cdc26 Hsd17b4 Cobll1 Ulk3 Slc2a8 Atpsckmt Marchf6 Abhd13 Rnaset2b Cinp Cables2 Polr3d Aimp2 Zfp202 Ddx50 Hspe1 Uqcrc1 Dsn1 Pfn1 Retreg3 Gstm1 Elac1 Socs4 Vkorc1l1
Spdye4a Gm5617 Exosc5 Ocrl Suco Clstn1 Osgin2 Mief1 Ltn1 Msi1 Ago3 Spin4 Msantd2 Lair1 Tigd2 Gpatch2 Emsy Zfp653 Atg9b St3gal4 Wwp2 Lpin3 Cacna1h Sumf1 Boc
Pdcl3 Exosc7 Vps39 Cdr2 Tdg Plekhf2 Sh3rf3 Ccin Ppib Rnf2 Llph Creb5 Nans Stard7 Gpr174 Hagh Nol3 Gnb1 Map3k8 Ttc14 Cdk1 Gss Parp2 Mdk Ccl27a
Prune1 Foxf1 Rps26 Rnf24 Taok1 Fbxo22 Ndufa12 Acss2 Topors Nsf Tsc1 Ctps2 Ube2b Oosp1 Xrcc4 Ciao3 Rnf113a1 Cdc42bpb Mtnd3 Nudt8 Slc71a2 Leprotl1 Desi2 Zfp287 Nat10
Usp45 Foxm1 Gmeb1 Atp5pd Med11 Alad Smim19 Psmb2 Uhrf2 Atp6v1a Relb Twf1 Clasp2 Caap1 Egln1 Lgals9 Timp1 Atp13a2 Six3 Rwdd2a Rab1b Gm6899 Zfc3h1 Peds1 Or10ak9
Polb Pisd Fcmr Sv2c Odad3 Pip4k2a Unc13d Cnbd2 Stk17b Ccdc186 Tmem123 Rexo5 H2bc18 Add3 Sdc4 Gale Smarcc1 Acvr1b Asxl2 Psmb1 Farsa Gpat3 Fundc1 Sf3b1 Rab33b
Ino80b Hemk1 Dipk2a Hycc1 Tmem161b Bmal2 Ufm1 Ngly1 Tubgcp6 Ybx1 Ap5b1 Cd46 Psd3 Mpi Cep250 Kctd2 Srp68 Phactr2 P2ry12 Nckap1l Mycl Slc25a28 Sowahb Nat8f4 Phf20
Cat Sntb1 Baz1b Gfus Rnd3 H2ac20 Ebp Spin2c Wdr53 Cdon Zfp61 Psmd11 Mrpl1 Rnf26 Ube2e3 Ribc1 Zbtb3 Hacd1 Echs1 Prkd3 Shisa3 Igsf11 Zfp446 Syt7 H1f1
Vamp2 Rpl23a Prkci Plbd2 Brd3 Ralb 4930507D05Rik H2bc14 Rps18 Nicol1 Aak1 Crnkl1 Cdkn2aip Ggt7 Serpinf1 Cry2 Dzip3 Dnajc16 Ppil1 Mafk Pcgf2 Sprtn Snrnp70 Gm21985 Sec61a1
Ebna1bp2 Fem1b Trbv12-1 Mb Lars2 Rnaset2a Tmem237 Rnasek Ddx10 Coxfa4l3 Zswim9 Smarcd3 Rbbp4 Xpa Siva1 Tmem176b Dio2 Ldaf1 Zfp68 Hmgcr Egr1 Rce1 Defb30 Jtb Bod1
Tmem170b Arhgef39 Rad54l2 Strip1 Zfp395 Eml1 Polr2k Srgap2 Cmklr1 Lpxn Furin Slc22a15 Zc3h14 Gm43552 Zdhhc7 Vdac2 Ferry3 Usp40 Copz2 Borcs7 Tm7sf3 Morn5 Krtap19-9b Kansl3 Clec12a
Eaf1 Iqce Cep76 Mib1 Cdh23 Calcoco1 Ttn Rps13 Cers5 Hoxb5 Zfp422 Penk Rpgr Nisch Rdh11 Endog Slc6a6 Pak4 Eif5a2 Pycr2 Fosl2 Bbs5 Vars1 Mxd3 Actr1b
Usp38 Cdyl Copg2 Cdc25c Zfp729a Cpne5 Spryd7 Cox10 Nmnat2 Ankrd44 Sgk1 Fam76b Capn15 Acin1 Dhrs7b Styk1 Tbc1d12 Zfp715 Rtcb Endov Lyrm9 Gnai2 Slc25a10 Adgrg1 Dnaaf19
Snapin Sms Rpap3 Triobp Extl3 A630001G21Rik Mrnip Il12b Edem1 Opa3 Mfsd11 Tubgcp2 Ttc16 Mpv17 Rab1a 4933427D06Rik Ino80e Ift46 Spag4 Pigx Gm5444 Hmgn2 A930004D18Rik 4931422A03Rik Il27ra
Xkr5 Gm20422 Psen1 Cdk6 Pheta1 BB014433 Upf3a Lrrfip1 Glud1 Ighmbp2 2810021J22Rik Armc3 Ccng1 Rpp21 Fam110a Heatr3 Kif20a Il12a Etfb Klrg1 Cluh Gab3 Alkbh2 Thoc6 Nhp2
Thoc2l Rnf150 Rraga Lgals7 Susd3 Fnbp4 Tmem62 Pla2g12a Gngt2 Ccdc91 Zfp511 Crat Tmem125 Ccna2 Blmh Slc9b2 Mia3 Zfand5 Iqcg Rpl7a Cyp1b1 Dexi Cc2d1a Gde1 Me2
Prr11 H2-K1 Cbx5 Grk2 Glo1 Pign Snx31 Vti1a Fuca1 Ube4b Atp8b4 Prpf4 Arih2 Zfp712 Srsf5 Ano8 Tfeb AI854703 Zfp938 Hif3a Ccdc107 Laptm4b Golm1 Hdhd3 Ndufaf8
Cdc23 Fam227b Ptpru Prmt7 Zfp326 Ociad2 Zkscan5 Maf1 Zfp709 Ntn1 Aunip Nipsnap2 Ddi2 Pygb Gtf3c1 Atp5mk H3-3a Neb Tmc7 Sp6 Zfp629 Dusp3 Bcat1 Slc52a3 Cnot6
P2ry1 Mettl4 Pde10a Adcy9 Stk40 Ccdc85c Ptbp1 Cacybp Slc35e1 Ralgapa2 Kat2a Scaf11 Rtn4 Slain1 Ro60 Cxcr1 Asb4 Cyp20a1 Eef2 Eif5 Prmt2 Fkbp3 Rabgef1 Dlec1 Thumpd2
Pam16 Eif3j2 Snrpb Hsd17b12 Ern1 Aqp11 Sco2 Mast4 Cdk2ap1 Cenpl Csnk1g2 Nedd1 Atp1a2 Tal2 Pafah1b2 Ankrd9 Cdc37l1 Snx25 Pithd1 Gm28042 Ctps1 Tars3 Dock3 Nt5c3 Mzf1
Ercc6l Med12l Stk3 Raf1 Urm1 Lrrc8d Rflna Aldh5a1 Srsf4 Scfd1 Robo3 Zrsr2 Dpf1 Map4k4 Frat1 Ubr3 Slc25a38 Ssh2 Mta2 Ptger3 Cep131 Cbr3 Adap1 Cltb Dnal4
Lekr1 Grpel1 Srrm1 Rad21 Tinf2 Pdia6 Kcnab3 Gm20521 Zbtb48 Ndufb7 Rnf38 Dstyk Eif2b5 Esrra Gm49486 Kbtbd11 Gata3 Myo1c Pcyt2 Phldb2 Atg10 Pde8a Tafa2 Eif2a Hoxa9
Slain2 Tmem117 Tbkbp1 Arcn1 Agfg2 Prkacb Rsl1d1 Uvrag Sectm1b Mpp3 Exo5 Xrcc6 Maf Npy Atn1 Kpna1 Ago2 Foxred1 Dmxl1 Dalrd3 Ddx17 Tmem59 Duoxa2 Rars1 Gm5113
H2az1 Ak2 Cep83 Mob4 Zfp738 Syn2 Zfp81 Galr3 Mfhas1 Dusp28 Rictor Sertad4 Hykk Armc1 Napg Uso1 Zfp318 Ccdc177 Pfn4 Lrriq3 Lias Relch Dipk1a Ppp3cc Cog5
Fcf1 Fam234b Arhgef6 Zfp827 U2surp Rin1 Tasor2 Eva1c Satb2 Guk1 P4ha1 Chchd3 2610318N02Rik Gm11175 Polr2h Hid1 Ccdc40 Mif Zfp27 Larp4 Trappc8 Ptpn22 Wasl Mrps34 Asb8
Eif3h Zfp768 Phf13 Flvcr2 Rnf167 Pycr3 Nbeal1 Gtf2h2 F8a Gpr146 Tec Arhgef37 Tmem183a Pex11g Mks1 Gpt2 Lrrc63 Slc6a17 Akirin1 Exosc1 Mrps35 Dhrs9 Cfap97 Cmtr2 Pkp3
Ring1 Phldb3 Tyw5 Stoml1 Ptges Slc25a36 Cfap57 Kxd1 Ndufb6 Dusp6 Cdkl2 Samm50 Cacna1s Cirbp Atp1b1 Zfand3 Stk38 Slc39a4 Rhpn2 Psmb4 Pabpc1l Selenof Zc3h13 Clp1 Txndc12
Sema6c Srsf6 Kctd7 Tmem177 Zfp808 Smad4 Ung Srek1ip1 Cfap77 Ppp1r16a 2310061I04Rik Trim36 Arl4d Dand5 Zfp971 Mtrex Kif14 Gripap1 Piga Lima1 Kctd6 Ighv8-4 Hsd11b1 Pank3 Mff
Ankrd54 Rpl5 Trbv1 Tmem208 Dnai7 Retsat

Transcription factor: Tbx21 (T-box 21)
